Organism: Homo sapiens
Source: Harmonizome dataset GAD Gene-Disease Associations
Set type: disease
Association: gene-disease associations curated from genetic association studies
Measurement: genetic association by data aggregation from genome-wide association and other genetic association studies

Genes (9):
- DIO2 (iodothyronine deiodinase 2)
- HLA-DQA1 (major histocompatibility complex, class II, DQ alpha 1)
- HLA-DQB1 (major histocompatibility complex, class II, DQ beta 1)
- HLA-DRB1 (major histocompatibility complex, class II, DR beta 1)
- IL1B (interleukin 1 beta)
- IL1RN (interleukin 1 receptor antagonist)
- IL6 (interleukin 6)
- TNF (tumor necrosis factor)
- VDR (vitamin D receptor)

Gene set: hashimoto disease
